Organism: Homo sapiens
Source: DisGeNET, all sources
Class: Disease or Syndrome

Score 0.3 or more (6):
- C3 (complement C3)
- HLA-DQA1 (major histocompatibility complex, class II, DQ alpha 1)
- ALB (albumin)
- HLA-DRB1 (major histocompatibility complex, class II, DR beta 1)
- APOA1 (apolipoprotein A1)
- GAA (alpha glucosidase)

Score 0.1 to 0.3 (51):
- LRP2 (LDL receptor related protein 2)
- NPHS1 (NPHS1 adhesion molecule, nephrin)
- APOE (apolipoprotein E)
- CDKN1B (cyclin dependent kinase inhibitor 1B)
- NQO1 (NAD(P)H quinone dehydrogenase 1)
- CFH (complement factor H)
- NPHS2 (NPHS2 stomatin family member, podocin)
- A2M (alpha-2-macroglobulin)
- ABCA1 (ATP binding cassette subfamily A member 1)
- RHOA (ras homolog family member A)
- C7 (complement C7)
- CD40 (CD40 molecule)
- IL1B (interleukin 1 beta)
- LRPAP1 (LDL receptor related protein associated protein 1)
- MAP3K5 (mitogen-activated protein kinase kinase kinase 5)
- MMP9 (matrix metallopeptidase 9)
- PLG (plasminogen)
- PTGER3 (prostaglandin E receptor 3)
- SPARC (secreted protein acidic and cysteine rich)
- TBXAS1 (thromboxane A synthase 1)
- PTPRU (protein tyrosine phosphatase receptor type U)
- CYP21A2 (cytochrome P450 family 21 subfamily A member 2)
- HLA-B (major histocompatibility complex, class I, B)
- HLA-DMB (major histocompatibility complex, class II, DM beta)
- HLA-DQA2 (major histocompatibility complex, class II, DQ alpha 2)
- PLA2G1B (phospholipase A2 group IB)
- POU5F1 (POU class 5 homeobox 1)
- PRKCD (protein kinase C delta)
- RNF5 (ring finger protein 5)
- TCF19 (transcription factor 19)
- YWHAZ (tyrosine 3-monooxygenase/tryptophan 5-monooxygenase activation protein zeta)
- PRRC2A (proline rich coiled-coil 2A)
- GPANK1 (G-patch domain and ankyrin repeats 1)
- WHR1 (winged helix repair factor 1)
- SLC7A7 (solute carrier family 7 member 7)
- PPT2 (palmitoyl-protein thioesterase 2)
- TSBP1 (testis expressed basic protein 1)
- EHMT2 (euchromatic histone lysine methyltransferase 2)
- PLA2R1 (phospholipase A2 receptor 1)
- FOXP3 (forkhead box P3)
- BTNL2 (butyrophilin like 2)
- IGAN1 (IgA nephropathy)
- EGFL8 (EGF like domain multiple 8)
- MUCL3 (mucin like 3)
- PLB1 (phospholipase B1)
- PSORS1C1 (psoriasis susceptibility 1 candidate 1)
- THSD7A (thrombospondin type 1 domain containing 7A)
- SFTA2 (surfactant associated 2)
- PPT2-EGFL8 (PPT2-EGFL8 readthrough (NMD candidate))
- TSBP1-AS1 (TSBP1 and BTNL2 antisense RNA 1)
- EHMT2-AS1 (EHMT2 and SLC44A4 antisense RNA 1)

Score below 0.1, mostly text-mined (140):
- ACTN4 (actinin alpha 4)
- MS4A1 (membrane spanning 4-domains A1)
- KRT20 (keratin 20)
- HLA-A (major histocompatibility complex, class I, A)
- MBL2 (mannose binding lectin 2)
- TGFB1 (transforming growth factor beta 1)
- TNF (tumor necrosis factor)
- TRPC6 (transient receptor potential cation channel subfamily C member 6)
- RBM45 (RNA binding motif protein 45)
- ACTB (actin beta)
- AGT (angiotensinogen)
- F5 (coagulation factor V)
- IFNG (interferon gamma)
- IL6 (interleukin 6)
- MTHFR (methylenetetrahydrofolate reductase)
- SERPINE1 (serpin family E member 1)
- PLA2G2A (phospholipase A2 group IIA)
- POMC (proopiomelanocortin)
- VEGFA (vascular endothelial growth factor A)
- XIST (X inactive specific transcript)
- PLA2G6 (phospholipase A2 group VI)
- HPSE (heparanase)
- SYNPO (synaptopodin)
- TNFRSF12A (TNF receptor superfamily member 12A)
- MIR217 (microRNA 217)
- APOH (apolipoprotein H)
- CXCR5 (C-X-C motif chemokine receptor 5)
- C5AR1 (complement C5a receptor 1)
- CD5L (CD5 molecule like)
- CD69 (CD69 molecule)
- CLCN5 (Cl-/H+ antiporter 5)
- CLU (clusterin)
- CCR6 (C-C motif chemokine receptor 6)
- CNTN1 (contactin 1)
- CP (ceruloplasmin)
- CST3 (cystatin C)
- CCN2 (cellular communication network factor 2)
- CTH (cystathionine gamma-lyase)
- CTLA4 (cytotoxic T-lymphocyte associated protein 4)
- CTSL (cathepsin L)
- CYP3A5 (cytochrome P450 family 3 subfamily A member 5)
- ACE (angiotensin I converting enzyme)
- DNMT1 (DNA methyltransferase 1)
- EGFR (epidermal growth factor receptor)
- EIF4A2 (eukaryotic translation initiation factor 4A2)
- EIF4E (eukaryotic translation initiation factor 4E)
- EIF4G1 (eukaryotic translation initiation factor 4 gamma 1)
- ENO1 (enolase 1)
- EXT1 (exostosin glycosyltransferase 1)
- EXT2 (exostosin glycosyltransferase 2)
- FN1 (fibronectin 1)
- GABPA (GA binding protein transcription factor subunit alpha)
- GLS (glutaminase)
- GNAO1 (G protein subunit alpha o1)
- HLA-DMA (major histocompatibility complex, class II, DM alpha)
- HLA-DQB1 (major histocompatibility complex, class II, DQ beta 1)
- HLA-DQB2 (major histocompatibility complex, class II, DQ beta 2)
- HLA-DRB3 (major histocompatibility complex, class II, DR beta 3)
- HRAS (HRas proto-oncogene, GTPase)
- HSPG2 (heparan sulfate proteoglycan 2)
- IFI27 (interferon alpha inducible protein 27)
- IGHA1 (immunoglobulin heavy constant alpha 1)
- IKBKB (inhibitor of nuclear factor kappa B kinase subunit beta)
- IL2 (interleukin 2)
- IL4 (interleukin 4)
- CXCL10 (C-X-C motif chemokine ligand 10)
- JAK3 (Janus kinase 3)
- STMN1 (stathmin 1)
- SMAD7 (SMAD family member 7)
- MIF (macrophage migration inhibitory factor)
- MPO (myeloperoxidase)
- MTNR1A (melatonin receptor 1A)
- MUC1 (mucin 1, cell surface associated)
- MYC (MYC proto-oncogene, bHLH transcription factor)
- NEFH (neurofilament heavy chain)
- NFE2L2 (NFE2 like bZIP transcription factor 2)
- NOS3 (nitric oxide synthase 3)
- NOTCH1 (notch receptor 1)
- PECAM1 (platelet and endothelial cell adhesion molecule 1)
- PITX1 (paired like homeodomain 1)
- PPBP (pro-platelet basic protein)
- PRKCA (protein kinase C alpha)
- PRKCB (protein kinase C beta)
- PSMB8 (proteasome 20S subunit beta 8)
- REN (renin)
- CCL2 (C-C motif chemokine ligand 2)
- SDC2 (syndecan 2)
- CXCL12 (C-X-C motif chemokine ligand 12)
- SMN1 (survival of motor neuron 1, telomeric)
- SMN2 (survival of motor neuron 2, centromeric)
- SNRPN (small nuclear ribonucleoprotein polypeptide N)
- STAT4 (signal transducer and activator of transcription 4)
- TAP1 (transporter 1, ATP binding cassette subfamily B member)
- TGFB2 (transforming growth factor beta 2)
- THY1 (Thy-1 cell surface antigen)
- TLR4 (toll like receptor 4)
- UBE2V1 (ubiquitin conjugating enzyme E2 V1)
- UCHL1 (ubiquitin C-terminal hydrolase L1)
- VCL (vinculin)
- FOSL1 (FOS like 1, AP-1 transcription factor subunit)
- UBL4A (ubiquitin like 4A)
- APOL1 (apolipoprotein L1)
- TNFSF11 (TNF superfamily member 11)
- TNFSF13 (TNF superfamily member 13)
- PER2 (period circadian regulator 2)
- SNURF (SNRPN upstream open reading frame)
- USP2 (ubiquitin specific peptidase 2)
- PTER (phosphotriesterase related)
- KEAP1 (kelch like ECH associated protein 1)
- DNM1L (dynamin 1L)
- CIB1 (calcium and integrin binding 1)
- ANP32B (acidic nuclear phosphoprotein 32 family member B)
- P3H4 (prolyl 3-hydroxylase family member 4 (inactive))
- TNFSF13B (TNF superfamily member 13b)
- NES (nestin)
- CIC (capicua transcriptional repressor)
- MLYCD (malonyl-CoA decarboxylase)
- CABIN1 (calcineurin binding protein 1)
- DIANPH
- KLF15 (KLF transcription factor 15)
- MBL3P (mannose-binding lectin family member 3, pseudogene)
- FIS1 (fission, mitochondrial 1)
- TLR9 (toll like receptor 9)
- CDC42BPG (CDC42 binding protein kinase gamma)
- PDGFC (platelet derived growth factor C)
- ACE2 (angiotensin converting enzyme 2)
- PDLIM2 (PDZ and LIM domain 2)
- RABEP2 (rabaptin, RAB GTPase binding effector protein 2)
- BRSK1 (BR serine/threonine kinase 1)
- CHRDL1 (chordin like 1)
- NLRP3 (NLR family pyrin domain containing 3)
- KLHDC8B (kelch domain containing 8B)
- NPNT (nephronectin)
- NEAT1 (nuclear paraspeckle assembly transcript 1)
- LINC01193 (long independently transcribed non-coding RNA 1193)
- HELT (helt bHLH transcription factor)
- MIR130A (microRNA 130a)
- MIR186 (microRNA 186)
- MIR193A (microRNA 193a)
- POTEF (POTE ankyrin domain family member F)

Disease: Membranous glomerulonephritis
UMLS: C0017665
